Disease: Sinoatrial Block
Species: Rattus norvegicus
Database: Rat Genome Database disease ontology annotations
Description: Disturbance in the atrial activation that is caused by transient failure of impulse conduction from the SINOATRIAL NODE to the HEART ATRIA. It is characterized by a delayed in heartbeat and pauses between P waves in an ELECTROCARDIOGRAM.
Identifier: DOID:9003846
Synonyms: Sinoatrial Blocks; Sinoatrial Exit Block; Sinoatrial Exit Blocks
Parent terms: is a Heart Block
Evidence codes: ISO sequence orthology

Genes annotated directly (2):
- Kl (Klotho): ISO PMID:15037532
- Lmna (lamin A/C): ISO from CTD PMID:15996213
